microRNA set: NONHSAG054636
Species: Homo sapiens
Database: miEAA, NPInter mature

microRNAs (2):
- hsa-miR-202-3p
- hsa-miR-384
